# STX10

Organism: Homo sapiens
Source: Enrichr library BioPlex 2017
Set type: proteins that physically interact with the named protein or belong to its complex
Resource: http://bioplex.hms.harvard.edu/

Genes (12):
- CLEC12A (C-type lectin domain family 12 member A)
- LPAR6 (lysophosphatidic acid receptor 6)
- LRRIQ1 (leucine rich repeats and IQ motif containing 1)
- OPN4 (opsin 4)
- RUSF1 (RUS family member 1)
- SEC22B (SEC22 homolog B, vesicle trafficking protein)
- STX11 (syntaxin 11)
- STX12 (syntaxin 12)
- STX7 (syntaxin 7)
- TMEM200A (transmembrane protein 200A)
- VAMP4 (vesicle associated membrane protein 4)
- VTI1B (vesicle transport through interaction with t-SNAREs 1B)
